Organism: Homo sapiens
Source: Harmonizome dataset GeneRIF Biological Term Annotations
Set type: biological term
Association: gene-biological term associations from literature-supported statements describing functions of genes
Measurement: association by literature curation

Genes (9):
GH1, GLRA1, MAF, MMP3, PEX10, PPARGC1A, RYR1, VDR, VEGFA

Set: vibration
